Organism: Mus musculus
Source: miEAA, miRWalk GO mature

microRNAs (7):
- mmu-miR-425-5p
- mmu-miR-142a-3p
- mmu-miR-30e-5p
- mmu-miR-433-3p
- mmu-miR-96-5p
- mmu-miR-362-5p
- mmu-miR-101a-3p

microRNA set: GO0006111 regulation of gluconeogenesis
